microRNA set: CTD-2611O12.6
Species: Homo sapiens
Database: miEAA, NPInter mature

microRNAs (19):
hsa-miR-1197 hsa-miR-208a-3p hsa-miR-208b-3p hsa-miR-296-3p hsa-miR-30b-3p hsa-miR-30d-3p hsa-miR-30e-3p hsa-miR-370-3p hsa-miR-378a-5p hsa-miR-378b hsa-miR-378c hsa-miR-378d hsa-miR-378e hsa-miR-378f hsa-miR-378h hsa-miR-378i hsa-miR-422a hsa-miR-486-3p hsa-miR-499a-3p
